Organism: Homo sapiens
Source: Rat Genome Database disease ontology annotations
Evidence codes: EXP inferred from experiment; IAGP association of genotype and phenotype; ISS sequence or structural similarity

Genes annotated directly (2):
- DES (desmin): EXP from CTD; IAGP from ClinVar; IAGP from OMIM; 14 more
- MYBPC3 (myosin binding protein C3): IAGP from ClinVar PMID:11499719

Disease: dilated cardiomyopathy 1I
A dilated cardiomyopathy that has material basis in mutation in the DES gene on chromosome 2q35.
Identifier: DOID:0110431
Synonyms: CMD1I
Parent terms: is a monogenic disease; is a dilated cardiomyopathy
